# Amine ligand-binding receptors

Organism: Homo sapiens
Source: Harmonizome dataset Reactome Pathways 2014
Set type: pathway

Genes (42):
- ADRA1A (adrenoceptor alpha 1A)
- ADRA1B (adrenoceptor alpha 1B)
- ADRA1D (adrenoceptor alpha 1D)
- ADRA2A (adrenoceptor alpha 2A)
- ADRA2B (adrenoceptor alpha 2B)
- ADRA2C (adrenoceptor alpha 2C)
- ADRB1 (adrenoceptor beta 1)
- ADRB2 (adrenoceptor beta 2)
- ADRB3 (adrenoceptor beta 3)
- CHRM1 (cholinergic receptor muscarinic 1)
- CHRM2 (cholinergic receptor muscarinic 2)
- CHRM3 (cholinergic receptor muscarinic 3)
- CHRM4 (cholinergic receptor muscarinic 4)
- CHRM5 (cholinergic receptor muscarinic 5)
- DRD1 (dopamine receptor D1)
- DRD2 (dopamine receptor D2)
- DRD3 (dopamine receptor D3)
- DRD4 (dopamine receptor D4)
- DRD5 (dopamine receptor D5)
- HRH1 (histamine receptor H1)
- HRH2 (histamine receptor H2)
- HRH3 (histamine receptor H3)
- HRH4 (histamine receptor H4)
- HTR1A (5-hydroxytryptamine receptor 1A)
- HTR1B (5-hydroxytryptamine receptor 1B)
- HTR1D (5-hydroxytryptamine receptor 1D)
- HTR1E (5-hydroxytryptamine receptor 1E)
- HTR1F (5-hydroxytryptamine receptor 1F)
- HTR2A (5-hydroxytryptamine receptor 2A)
- HTR2B (5-hydroxytryptamine receptor 2B)
- HTR2C (5-hydroxytryptamine receptor 2C)
- HTR4 (5-hydroxytryptamine receptor 4)
- HTR5A (5-hydroxytryptamine receptor 5A)
- HTR6 (5-hydroxytryptamine receptor 6)
- HTR7 (5-hydroxytryptamine receptor 7)
- TAAR1 (trace amine associated receptor 1)
- TAAR2 (trace amine associated receptor 2)
- TAAR3P (trace amine associated receptor 3, pseudogene)
- TAAR5 (trace amine associated receptor 5)
- TAAR6 (trace amine associated receptor 6)
- TAAR8 (trace amine associated receptor 8)
- TAAR9 (trace amine associated receptor 9)

Link: http://www.reactome.org/PathwayBrowser/#/R-HSA-375280
